cardiac atrium morphogenesis
Danio rerio, FishEnrichr library Phenotype GeneRIF

Set type: genes linked to the term through PubMed papers that mention both

Genes (10):
- cyp26a1 (cytochrome P450 family 26 subfamily A member 1)
- cyp26c1 (cytochrome P450 family 26 subfamily C member 1)
- grk3 (G protein-coupled receptor kinase 3)
- grk5 (G protein-coupled receptor kinase 5)
- nkx2-5 (NK2 homeobox 5)
- nppa (natriuretic peptide A)
- nppb (natriuretic peptide B)
- rhoua (ras homolog family member Ua)
- tal1 (T-cell acute lymphocytic leukemia 1)
- tfpi2 (tissue factor pathway inhibitor 2)
